Organism: Schizosaccharomyces pombe
Source: PomBase single-locus phenotype annotations

Genes whose perturbation gives this phenotype (2):
- clr4 (histone lysine H3-K9 methyltransferase (Suv39) Clr4): clr4delta (deletion, Chromatin immunoprecipitation experiment) PMID:20661445
- swi6 (heterochromatin (HP1) family chromodomain protein Swi6): swi6delta (deletion, Chromatin immunoprecipitation experiment) PMID:20661445

Phenotype: normal histone H2A phosphorylation at mating type locus during vegetative growth
A cellular process phenotype observed in the vegetative growth phase of the life cycle in which histone H2A phosphorylation is normal at the mating type locus. All histone H2A phosphorylation may be assayed, or phosphorylation of specific sites on histone H2A may be measured.
Identifier: FYPO:0002613
Synonyms: normal histone H2A phosphorylation at mating type region during vegetative growth
Parent terms: is a normal histone H2A phosphorylation during vegetative growth
